Organism: Homo sapiens
Source: Harmonizome dataset Guide to Pharmacology Chemical Ligands of Receptors
Set type: ligand (chemical)
Association: receptor-ligand (chemical) associations by expert curation
Measurement: association by literature curation

Genes (16):
- TRPV3 (transient receptor potential cation channel subfamily V member 3)
- RYR1 (ryanodine receptor 1)
- RYR3 (ryanodine receptor 3)
- TRPM6 (transient receptor potential cation channel subfamily M member 6)
- TRPV1 (transient receptor potential cation channel subfamily V member 1)
- RYR2 (ryanodine receptor 2)
- CATSPER4 (cation channel sperm associated 4)
- CATSPER1 (cation channel sperm associated 1)
- TRPA1 (transient receptor potential cation channel subfamily A member 1)
- TRPV6 (transient receptor potential cation channel subfamily V member 6)
- CATSPER2 (cation channel sperm associated 2)
- TRPV5 (transient receptor potential cation channel subfamily V member 5)
- CATSPER3 (cation channel sperm associated 3)
- TRPV2 (transient receptor potential cation channel subfamily V member 2)
- TRPV4 (transient receptor potential cation channel subfamily V member 4)
- KCNK9 (potassium two pore domain channel subfamily K member 9)

Gene set: ruthenium red
A ruthenium coordination entity that has formula H42N14O2Ru3.6Cl. (Chemical Entities of Biological Interest Ontology, CHEBI_34956)
Link: http://www.guidetopharmacology.org/GRAC/LigandDisplayForward?ligandId=2432
